Organism: Sus scrofa
Source: Gene Ontology annotations
Aspect: biological process
Evidence codes: IBA biological aspect of ancestor; IEA electronic annotation

Genes annotated directly (2):
- A0A287AG14: involved in, IBA; IEA
- SCN11A (sodium voltage-gated channel alpha subunit 11): involved in, IEA

Further genes annotated to more specific terms (3):
- A0A8W4FHF6
- SHANK1 (SH3 and multiple ankyrin repeat domains 1)
- CFAP69 (cilia and flagella associated protein 69)

GO term: chemosensory behavior
Behavior that is dependent upon the sensation of chemicals.
Identifier: GO:0007635
Synonyms: behavioral response to chemical stimulus; behavioural response to chemical stimulus; chemosensory behaviour
Parent terms: is a behavior; part of response to chemical
Child terms with annotated genes: olfactory behavior (3); behavioral response to chemical pain (1)
